# brain morphogenesis

Organism: Xenopus tropicalis
Source: Gene Ontology annotations
Aspect: biological process
Evidence codes: ISS sequence or structural similarity

The process in which the anatomical structures of the brain are generated and organized. The brain is one of the two components of the central nervous system and is the center of thought and emotion. It is responsible for the coordination and control of bodily activities and the interpretation of information from the senses (sight, hearing, smell, etc.).

Genes annotated directly (1):
- ctnna2 (catenin alpha 2): acts upstream of or within, ISS

Identifier: GO:0048854
Parent terms: is a animal organ morphogenesis; part of brain development
